Transcription factor: NR6A1 (nuclear receptor subfamily 6 group A member 1)
Species: Homo sapiens
Database: ChEA3 tissue library, muscle
Content: genes co-expressed with the factor in samples of this tissue

Co-expressed genes (299):
RP11-753E22.3 TRIM71 RFX6 SGPP2 CCKBR ONECUT1 SALL1 PRTG WNK3 HSD3B2 SPTSSB FLRT3 SALL4 OR5BH1P ATP5MFP6 ARID3B STRBP TET1 KIAA1958 RP6-149D17.1 GPR19 ASXL3 SPECC1 RP11-603J24.9 LIN28B
SEC61A2 AFF2 WNT8A RP11-476J6.1 LHX8 PLPPR1 CRHBP RP11-300D11.3 DAB1 TJP1 ITSN1 PHF21A KIF5C UGT3A2 CTD-2339M3.1 LIN28A AC243790.1 ATP1B2 CBX5 H3P6 FAM117B ACVR2B GRIN2A SMARCC1 HIC2
FAT3 CPN1 PCYT1B RLIMP2 CTC-260E6.7 CASK INPP5F ISL1 SAP130 SPDYE21 MAML3 DNMT3B GGA2 ZNF280B DCAKD SEPTIN3 IGF2BP1 ZNF608 PRPS1P1 FSHR CHD7 AC021876.4 RSL24D1P8 FOXA2 MIX23P1
CSTF3 CBL USP51 ZNF280C ZSWIM5 SKIDA1 RAB25 POU2F1 PCDHA5 BCORL1 FAM184A SETD5 FGD6 ACVR1B RNF38 NETO1 IGLCOR22-1 AP000563.2 RP1-81D8.5 GCM2 ATP6V0E1P3 RP11-113C12.4 TSPAN18 CCDC160 PHB1P2
FIGN OTX2 BRWD3 DENND1C LINGO1 CNTNAP2 TMEM92 SLC31A1 FZD3 TRIM24 NRG3 ZNF124 SPIN4 ECM1P2 VN1R81P PDK3 Z95704.3 NLGN4X E2F5 ZNF391 SCAF4 SIN3A CTD-2583A14.11 MRPL48P1 PROSER1
PCDHGC4 AC018865.11 TMEM41A ZMYM3 RNASEH1P1 VANGL2 SYT10 MLLT10 GRIP1 RP11-576C12.1 GREB1 ZBTB39 CCNI SRSF12 CRLS1 CCNJL SNX27 TOX3 NOL4L PTPRD ZNF792 LAGE3P1 SALL2 CNOT1 SLC25A39P1
PLEKHA8 EYA3 SGPL1 AP3M1 DSC2 GNAS NELL2 MAP3K9 ARHGAP32 PLEKHH1 NCOA6 RP11-713H12.2 SHROOM2 CSNK2A2 SALL3 FGFBP3 SLC6A16 FKBP1AP2 RP11-349A22.2 GLYATL1P1 MTAPP2 CCNJ PLAGL2 UBXN2B ROBO2
ZNF123P WDR86 CHRNA3 ANP32A PBX3 BACH2 TMEM88 CD24 RP11-420K14.3 AP000647.3 CHST9 MLLT3 ATXN2 LIX1 ATF7IP2 OR13H1 NOS1AP ZNF134 RP11-8P13.1 AC073091.2 RBPMS2 MAK PRRC2C AFDN OR51K1P
OR1AA1P RIMBP2 PHACTR4 LHFPL1 MEX3A REST ACP6 UNC5D CTTNBP2 RP3-425C14.7 ADD2 NME1P1 EMSY MIXL1 CHP1 RP11-274E6.1 OR10D5P ALDH7A1 NSUN7 TNFRSF21 KDM5B OCLM PDK1 CDH10 ZSCAN2
OR51B3P CXXC4 UCN3 LEF1 EPB41L4A MMEL1 COX6CP13 ABI2 EPB41L3 TESMIN ARHGAP42 KDM3B RIMKLA NLK FAM89A PRR14L BCL9 MRPL35P2 EFNA5 G3BP2 KDM1A KLHL4 RUNX1T1 KIAA1143 ZNF334
FOXA3 CDIN1 ZNF93 ZBTB34 RP11-65E22.2 FAM241B ZNF730 RTN4RL1 RP11-98H4.1 RP11-551G24.2 DSP ELFN1 VN1R82P PKP2 CCDC6 R3HDM1 CAMK1G PTPN13 DSG2 FBXO16 RP11-556G22.1 DNAJC6 EXPH5 FAM169A ARID1A
PTPN2P1 TCERG1 PRSS16 RP11-62J1.3 ZNF462 CDYL CIMAP2 RP11-255H23.2 UNC5C RPS3AP34 SERINC5 MGST3 IGDCC3 OR5P1P TARDBPP2 CTPS2 VN1R84P GFY NDUFB11P1 SLCO2A1 GAPDHP49 SINHCAF IGF2BP3 RIMS2
